TG(22:5(4Z,7Z,10Z,13Z,16Z)/20:4(8Z,11Z,14Z,17Z)/22:6(4Z,7Z,10Z,13Z,16Z,19Z))
Homo sapiens, Harmonizome dataset HMDB Metabolites of Enzymes

Link: http://www.hmdb.ca/metabolites/HMDB55115
Set type: metabolite
Association: protein-metabolite associations by manual literature curation
Measurement: association by literature curation

Genes (34):
- PNLIPRP1 (pancreatic lipase related protein 1)
- CPT2 (carnitine palmitoyltransferase 2)
- MOGAT2 (monoacylglycerol O-acyltransferase 2)
- APOE (apolipoprotein E)
- CES1 (carboxylesterase 1)
- PLB1 (phospholipase B1)
- APOB (apolipoprotein B)
- LIPG (lipase G, endothelial type)
- LIPE (lipase E, hormone sensitive type)
- PNLIP (pancreatic lipase)
- LIPA (lipase A, lysosomal acid type)
- DGAT2 (diacylglycerol O-acyltransferase 2)
- CETP (cholesteryl ester transfer protein)
- LIPF (lipase F, gastric type)
- PNLIPRP2 (pancreatic lipase related protein 2 (gene/pseudogene))
- MGLL (monoglyceride lipase)
- LPL (lipoprotein lipase)
- APOA5 (apolipoprotein A5)
- CPT1B (carnitine palmitoyltransferase 1B)
- MOGAT3 (monoacylglycerol O-acyltransferase 3)
- MTTP (microsomal triglyceride transfer protein)
- CD36 (CD36 molecule (CD36 blood group))
- APOA4 (apolipoprotein A4)
- MOGAT1 (monoacylglycerol O-acyltransferase 1)
- SLC27A1 (solute carrier family 27 member 1)
- LIPC (lipase C, hepatic type)
- APOC3 (apolipoprotein C3)
- PNPLA3 (patatin like domain 3, 1-acylglycerol-3-phosphate O-acyltransferase)
- CPT1A (carnitine palmitoyltransferase 1A)
- P4HB (prolyl 4-hydroxylase subunit beta)
- DGAT1 (diacylglycerol O-acyltransferase 1)
- PNPLA4 (patatin like domain 4, phospholipase and triacylglycerol lipase)
- APOA1 (apolipoprotein A1)
- CEL (carboxyl ester lipase)
